Relations of Homo sapiens TMC3 in curated interaction databases, through Pathway Commons

TMC3 interacts with CTBP2 (BioGRID) [PMID 30585266].